# Parkinson Disease, Secondary

Organism: Homo sapiens
Source: Comparative Toxicogenomics Database

Marker or mechanism genes (12):
- ABCB1 (ATP binding cassette subfamily B member 1): PMID 26457621
- ATP13A2 (ATPase cation transporting 13A2): PMID 22285144
- BCHE (butyrylcholinesterase): PMID 30410011
- CNR2 (cannabinoid receptor 2): PMID 27317300
- FMC1 (formation of mitochondrial complex V assembly factor 1): PMID 29371327
- NOS2 (nitric oxide synthase 2): PMID 25634431
- PON1 (paraoxonase 1): PMID 26457621
- PRKN (parkin RBR E3 ubiquitin protein ligase): PMID 15993444
- RGS2 (regulator of G protein signaling 2): PMID 18347610
- SLC18A2 (solute carrier family 18 member A2): PMID 34774656
- SNCA (synuclein alpha): PMID 34332006
- TFAM (transcription factor A, mitochondrial): PMID 28595911

Therapeutic target genes (2):
- GDNF (glial cell derived neurotrophic factor): PMID 19909981
- SHH (sonic hedgehog signaling molecule): PMID 11771942

Identifier: MESH:D010302
